# CHEMBL480356

Organism: Homo sapiens
Source: DSigDB
Evidence: ChEMBL activity

Targets (1):
- AKT1 (AKT serine/threonine kinase 1)
